decreased bone resorption
Mus musculus (genes given as human orthologs), Harmonizome dataset MPO Gene-Phenotype Associations

reduced amount of degradation of the organic and inorganic phases of bone by absorption, usually by the abnormal function or number of osteoclasts (Mammalian Phenotype Ontology, MP_0004993)

Link: http://www.informatics.jax.org/searches/Phat.cgi?id=MP:0004993
Set type: phenotype
Association: gene-phenotype associations from phenotyping studies of knockout mice
Measurement: association by various assays depending on phenotype

Genes (24):
- SIGLEC15 (sialic acid binding Ig like lectin 15)
- ESRRA (estrogen related receptor alpha)
- TRAF6 (TNF receptor associated factor 6)
- LRRK1 (leucine rich repeat kinase 1)
- CSF1 (colony stimulating factor 1)
- TYROBP (transmembrane immune signaling adaptor TYROBP)
- FARP2 (FERM, ARH/RhoGEF and pleckstrin domain protein 2)
- CD47 (CD47 molecule)
- ADRB2 (adrenoceptor beta 2)
- LRP5 (LDL receptor related protein 5)
- HIVEP3 (HIVEP zinc finger 3)
- SYK (spleen associated tyrosine kinase)
- SRC (SRC proto-oncogene, non-receptor tyrosine kinase)
- GPR65 (G protein-coupled receptor 65)
- CLCN7 (Cl-/H+ antiporter 7)
- CD68 (CD68 molecule)
- SPP1 (secreted phosphoprotein 1)
- IL20RA (interleukin 20 receptor subunit alpha)
- AGER (advanced glycosylation end-product specific receptor)
- GAB2 (GRB2 associated binding protein 2)
- TNFSF11 (TNF superfamily member 11)
- TMEM64 (transmembrane protein 64)
- PHEX (phosphate regulating endopeptidase X-linked)
- ATP6V0D2 (ATPase H+ transporting V0 subunit d2)
